Organism: Caenorhabditis elegans
Source: Alliance of Genome Resources curated wild-type expression

Genes expressed here (1):
- dig-1 (Mesocentin): (Nematoda Life Stage, in situ reporter) PMID:16887823

Structure: SM3L.pp
post-embryonic cell of pedigree SM3L.pp
Identifier: WBbt:0007345
Parent terms: is a post-embryonic cell
